Organism: Gallus gallus
Source: Gene Ontology annotations
Aspect: cellular component
Evidence codes: IEA electronic annotation

Genes annotated directly (1):
- RAMP3: part of, IEA

GO term: adrenomedullin receptor complex
A transmembrane, G protein-coupled signaling receptor complex which is capable of adrenomedullin receptor activity.
Identifier: GO:1903143
Parent terms: is a G protein-coupled receptor dimeric complex; is a calcitonin family receptor complex
